microRNA set: regulation of transcription initiation by RNA polymerase II (GO:0060260)
Species: Homo sapiens
Database: miEAA, GO Annotations indirect mature

microRNAs (141):
hsa-miR-4638-5p, hsa-miR-301a-3p, hsa-miR-3913-5p, hsa-miR-545-3p, hsa-miR-1273h-5p, hsa-miR-454-3p, hsa-miR-383-3p, hsa-miR-3689a-3p, hsa-miR-5197-5p, hsa-miR-3689b-3p, hsa-miR-6799-5p, hsa-miR-15b-5p, hsa-miR-3689c, hsa-miR-513b-3p, hsa-miR-711, hsa-miR-548au-5p, hsa-miR-3973, hsa-miR-3910, hsa-miR-6821-3p, hsa-miR-449b-5p, hsa-miR-548ak, hsa-miR-1306-3p, hsa-miR-34b-3p, hsa-miR-613, hsa-miR-20b-3p,
hsa-miR-206, hsa-miR-593-5p, hsa-miR-6878-3p, hsa-miR-203a-3p, hsa-miR-548ay-5p, hsa-miR-504-3p, hsa-miR-367-5p, hsa-miR-1267, hsa-miR-125a-3p, hsa-miR-506-3p, hsa-miR-130b-3p, hsa-miR-29c-3p, hsa-miR-548o-5p, hsa-miR-4728-5p, hsa-miR-25-3p, hsa-miR-6790-3p, hsa-miR-497-5p, hsa-miR-3652, hsa-miR-320a-3p, hsa-miR-770-5p, hsa-miR-378a-5p, hsa-miR-548ar-5p, hsa-miR-4746-3p, hsa-miR-548bb-5p, hsa-miR-1307-3p,
hsa-miR-548as-5p, hsa-miR-483-3p, hsa-miR-548ap-5p, hsa-miR-1-3p, hsa-miR-24-3p, hsa-miR-766-3p, hsa-miR-122-5p, hsa-miR-6780a-5p, hsa-miR-548y, hsa-miR-30b-3p, hsa-miR-155-5p, hsa-miR-3934-5p, hsa-miR-548ab, hsa-miR-153-3p, hsa-miR-548d-5p, hsa-miR-450a-1-3p, hsa-miR-6883-5p, hsa-miR-4478, hsa-miR-6788-5p, hsa-miR-3122, hsa-miR-106a-3p, hsa-miR-6779-5p, hsa-miR-3135a, hsa-miR-548w, hsa-miR-138-5p,
hsa-miR-5691, hsa-miR-193b-3p, hsa-miR-130a-3p, hsa-miR-548am-5p, hsa-miR-548i, hsa-miR-30c-2-3p, hsa-miR-548a-5p, hsa-miR-548ae-5p, hsa-miR-548aq-5p, hsa-miR-645, hsa-miR-301b-3p, hsa-miR-3714, hsa-miR-4295, hsa-miR-548j-5p, hsa-miR-4284, hsa-miR-1471, hsa-miR-744-3p, hsa-miR-34c-5p, hsa-miR-4695-3p, hsa-miR-7977, hsa-miR-4423-5p, hsa-miR-6741-3p, hsa-miR-3137, hsa-miR-124-3p, hsa-miR-216a-5p,
hsa-miR-342-3p, hsa-miR-6513-5p, hsa-miR-6805-3p, hsa-miR-548c-5p, hsa-miR-486-5p, hsa-miR-3194-3p, hsa-miR-6785-5p, hsa-miR-559, hsa-miR-764, hsa-miR-616-3p, hsa-miR-16-5p, hsa-miR-4430, hsa-miR-3929, hsa-miR-640, hsa-miR-217-5p, hsa-miR-431-5p, hsa-miR-34a-5p, hsa-miR-4712-5p, hsa-miR-3622b-5p, hsa-miR-1228-3p, hsa-miR-302a-3p, hsa-miR-6501-5p, hsa-miR-149-3p, hsa-miR-1-5p, hsa-miR-3666,
hsa-miR-29a-3p, hsa-miR-34b-5p, hsa-miR-30c-1-3p, hsa-miR-3135b, hsa-miR-548ad-5p, hsa-miR-548h-5p, hsa-miR-145-5p, hsa-miR-216b-5p, hsa-miR-539-5p, hsa-miR-4687-5p, hsa-miR-449a, hsa-miR-7106-5p, hsa-miR-548b-5p, hsa-miR-26b-5p, hsa-miR-887-5p, hsa-miR-195-5p
